# SLC9A1

Organism: Homo sapiens
Source: miEAA, miRTarBase mature

microRNAs (30):
- hsa-miR-106b-5p
- hsa-miR-122-5p
- hsa-miR-147a
- hsa-miR-15a-5p
- hsa-miR-15b-5p
- hsa-miR-16-5p
- hsa-miR-185-5p
- hsa-miR-195-5p
- hsa-miR-19a-3p
- hsa-miR-19b-3p
- hsa-miR-32-5p
- hsa-miR-331-3p
- hsa-miR-3911
- hsa-miR-4265
- hsa-miR-4271
- hsa-miR-4296
- hsa-miR-4322
- hsa-miR-4433b-3p
- hsa-miR-4533
- hsa-miR-4725-3p
- hsa-miR-4747-5p
- hsa-miR-5196-5p
- hsa-miR-574-5p
- hsa-miR-644a
- hsa-miR-6780b-5p
- hsa-miR-6783-5p
- hsa-miR-6867-5p
- hsa-miR-7845-5p
- hsa-miR-92a-3p
- hsa-miR-92b-3p
